ganglioside binding
Sus scrofa, Gene Ontology annotations

Binding to a ganglioside, a ceramide oligosaccharide carrying in addition to other sugar residues, one or more sialic acid residues.

Identifier: GO:0035594
Parent terms: is a glycosphingolipid binding; is a ceramide binding
Child terms with annotated genes: ganglioside GM1 binding (3); ganglioside GM2 binding (1); ganglioside GM3 binding (1); ganglioside GT1b binding (3); ganglioside GP1c binding (1)
Aspect: molecular function
Evidence codes: IEA electronic annotation

Genes annotated directly (1):
- CLIP3 (CAP-Gly domain containing linker protein 3): enables, IEA

Further genes annotated to more specific terms (4):
EPDR1 MAG RTN4R PSAP
